Organism: Homo sapiens
Source: Harmonizome dataset HMDB Metabolites of Enzymes
Set type: metabolite
Association: protein-metabolite associations by manual literature curation
Measurement: association by literature curation

Genes (34):
- DGAT2 (diacylglycerol O-acyltransferase 2)
- APOE (apolipoprotein E)
- LIPA (lipase A, lysosomal acid type)
- LPL (lipoprotein lipase)
- PNLIP (pancreatic lipase)
- LIPG (lipase G, endothelial type)
- PNPLA4 (patatin like domain 4, phospholipase and triacylglycerol lipase)
- SLC27A1 (solute carrier family 27 member 1)
- CES1 (carboxylesterase 1)
- APOA4 (apolipoprotein A4)
- APOB (apolipoprotein B)
- CPT1B (carnitine palmitoyltransferase 1B)
- APOA1 (apolipoprotein A1)
- P4HB (prolyl 4-hydroxylase subunit beta)
- MOGAT1 (monoacylglycerol O-acyltransferase 1)
- LIPE (lipase E, hormone sensitive type)
- LIPC (lipase C, hepatic type)
- MTTP (microsomal triglyceride transfer protein)
- CPT1A (carnitine palmitoyltransferase 1A)
- PNPLA3 (patatin like domain 3, 1-acylglycerol-3-phosphate O-acyltransferase)
- MOGAT3 (monoacylglycerol O-acyltransferase 3)
- APOA5 (apolipoprotein A5)
- APOC3 (apolipoprotein C3)
- CEL (carboxyl ester lipase)
- PNLIPRP1 (pancreatic lipase related protein 1)
- CETP (cholesteryl ester transfer protein)
- DGAT1 (diacylglycerol O-acyltransferase 1)
- LIPF (lipase F, gastric type)
- PLB1 (phospholipase B1)
- PNLIPRP2 (pancreatic lipase related protein 2 (gene/pseudogene))
- CPT2 (carnitine palmitoyltransferase 2)
- MOGAT2 (monoacylglycerol O-acyltransferase 2)
- CD36 (CD36 molecule (CD36 blood group))
- MGLL (monoglyceride lipase)

Gene list: TG(16:1(9Z)/24:1(15Z)/18:4(6Z,9Z,12Z,15Z))
Link: http://www.hmdb.ca/metabolites/HMDB48737
